Organism: Homo sapiens
Source: Enrichr library MAGMA Drugs and Diseases
Set type: genes mapped to variants associated with a trait
Resource: https://github.com/nybell/drugsets/tree/main/DATA/GENESETS

Genes (28):
ADRA1A, ADRA1B, ADRA1D, ADRA2A, ADRA2B, ADRA2C, ADRB1, APEX1, DBH, DRD1, DRD2, DRD3, DRD4, DRD5, EHMT2, FEN1, HIF1A, HSD17B10, HTR1A, HTR7, KDM4E, MPHOSPH8, NFE2L2, RECQL, SLC6A2,
SLC6A3, SLC6A4, TP53

Set: Tremors
